Organism: Mus musculus
Source: DoRothEA, low-confidence levels D and E
Confidence scale: A (highest, curated) to E (lowest, predicted from motifs or co-expression)

Confidence E, positive mode of regulation (634):
Hnrnpm Slc25a30 Zmynd11 Crb3 Zdhhc11 Tbc1d24 Abhd17a Gypc Adap1 Phb1 Serpinb6a Phf8 Or52r1 Prpf4b Ncstn Nadk Enpp2 Mapk8 Il23r Tmem102 Pdpk1 Clec4b2 Or3a1b Cdc23 Nostrin
Slc5a8 Msh4 Lmf1 Cbx5 Hmg20b Serpinb9e Atp8b4 AI661453 Pcdha11 Acsm4 Usp11 Prkcq Usp44 Pitpna Tada2a Atp6v1e1 Mafk Bicdl2 Ubn1 Scrg1 Sec23a Epg5 Csnk1g1 Foxred1 Frat1
Nxf7 Klf6 Muc4 Ndufaf8 Hus1 Rexo1 Tspan9 Ric8a Bmp2 Kifbp Ccdc126 Lrrc51 Grcc10 Nmral1 Hemk1 Brwd3 Fkbp15 4933402N03Rik Txnl4b Dll3 Ddx52 Xrra1 Pld5 Jrkl Klhl20
Cops7a Lrrc36 Gpr158 Tusc2 Runx1t1 Tjp3 Ucn3 Tex9 Prg4 Ubqlnl Sh3yl1 B4galt3 Borcs6 Rflnb Serpinb9f Kif24 Lcp1 Ranbp3 Saxo5 Asb12 Fzr1 Large1 Or4e2 Dlgap1 Ptk2
Apobec1 L3mbtl4 Chml Rabepk Cd44 Stk25 Afdn Angptl4 Heph Esrrg Faap24 Tom1l1 Sult6b1 Acsm2 Cc2d2a Tnfsf14 Eif3f Serpinb9c Or13c3 D8Ertd738e Fem1al Cactin Gspt1 Atf7ip2 Lrrc56
Nop56 Csmd1 Nop14 Dyrk4 Or52r1c Gng7 Tepsin Aco1 Mcf2l Hmbox1 Cracr2a Ctbp1 Cd70 Or51g2 Or3a1 Tubgcp3 Rnf115 Irx2 Pde6h Dph1 Epb41l3 Tmigd1 Meiob Sema4b Mms22l
Klhl41 Adgra3 Il12rb2 Trappc5 Coro1b Or2c1 Cdc25b Clec4a2 Il6st Gp1ba Exosc2 Vav1 Itsn1 Cox6b2 Lig1 Timm17b Slc47a1 Ap1s2 Trappc12 Bnip3l Ccnd2 Nelfa Tcf3 Pex12 C1ra
Krtap13-1 Scnn1a Tnrc6c Csf2ra Resf1 Sdf4 Dcp1b Hsf2 Larp7 Cdk4 C1s2 Psmb6 Or52n1 Zzef1 Atp6v1a Mob3a Rab11fip3 Sugct Ccdc88a Or1j1 Rbpms Myo15a Fem1a Rbm19 Rad23b
Sh3bp2 Fen1 Irf4 Prpf8 Actr10 Dnmt3b Nlgn2 Ift122 C1s1 Tle6 Nubp2 Trmt44 Trnt1 Slc67a2 Dmd Fam114a1 Rgs7 Eml4 Uhrf2 Mrpl49 Prkch Hdac8 Cenpi Skap2 Or56b35
Card6 Igfals Pdpr Triqk Clec4g Myo1f Birc2 Nfkbib Ifnar1 Rad52 Rorb Naa50 Mxra8 Glis3 Ccdc154 Itih5 Tpd52 Tnrc6a Zmynd8 Nrg4 Cimip6 Brsk2 Or52i2 Pde4d Frat2
Pcdh17 Adcy10 Acaca Or51b6 Acvr1b Polr3c Spag16 Spidr Naa60 Klhdc9 Dock9 Serpinb6e Emc1 Adam15 Dnaaf5 Fhl2 Map3k14 Cdkl5 Ubxn8 Wdr5 Spart Ccr3 Enpp3 Foxp2 Msrb1
Dsp Dchs2 Plgrkt Scmh1 Kank3 Nudt1 Cdyl Trpv3 Nup88 Ankrd28 Krtap4-7 Haus6 Klhl12 Daglb Slc6a2 Prkacb Kat14 Clasp2 Ncbp3 Crlf2 BC035947 Tektip1 Arhgap28 Sik3 Tspan33
Kng2 Arl5c Enah Dnhd1 Or56b34 Atp7a Slc52a3 Cox19 Decr2 Or5k1 Slc35f4 Grid2ip Or3a1c Tasor2 Bcor Traf1 Snrnp48 Hadh Itga2b Nxph1 Supt20 Allc Nckap5 Sox9 Nme4
Slc7a2 Sema5b Rassf2 Srpx2 Or51b6b Rln1 Or51d1 Ggct Klhl21 Gatd3a Syne2 Svil Traf3ip3 Abca13 Ccdc57 Ift38 Ankrd13a Usp7 Rac1 Wdhd1 Fam53b Pskh1 Ccnyl1 Ubxn6 Rbm47
Ppa1 Rad51ap1 Shld1 Osbpl5 Wdr90 Krtap5-2 Bivm Mff Prtn3 Psme4 Gltpd2 Cfap65 Wipi2 Nsd2 P2rx2 Hbq1b Spin4 Atp6v0e2 Aloxe3 Sptlc1 Arl8b Tgif1 Egln1 Ntf3 Znrf3
Slc28a3 Ecm2 Rfc4 Snx24 Macf1 Kcnab2 Or4f7 Fbxo43 Eci2 Rftn1 Cldn6 Nxf2 Ace2 Hmcn1 Uba7 Tmem114 Serpinb6c Glud1 Marchf10 Epb41 Ckb Ucma Tmem63c Fermt1 Smchd1
Sdf2 Il31ra Dip2c Ercc5 Prss33 Pdcd1lg2 Supv3l1 Dstn Zfp839 Mlh3 Capn2 Sdha Arhgef10 Or5k1b Ndufb4 Eif2ak1 Ctnnbl1 Trim68 Pfkp Hnrnpa1 Enpp1 Gpr65 Slc7a8 Ap1g2 Aox1
Lemd2 Peg12 Map7d2 P4ha3 Pcnx4 Slc1a5 Serpinb9g Usp20 Cyp46a1 Rai14 Lipi Serpinb9b Arhgdib Cradd Slc45a1 Tnfrsf11b Aspa Sdcbp2 Shoc2 Add1 Dffb Dvl2 Tnfrsf1a Wdpcp Eci3
Nrtn Pqbp1 Clec4a4 Synj1 Myof Acot7 Ncln Ssb Th Ppp2r3a Polrmt Rasal2 Tcf15 Mcts1 Pdzd2 Raf1 Lmbr1 Mcee Slc24a2 Cep83 Gps2 Chd1 Prpf39 Hras Sat2
Rnf144a Kdm4b Atcay Idi1 Mios Trib3 Ajuba Kng1 Atl3 Nup93 Hbq1a Capn7 Zfp78 Slc38a4 Brd8 Adam33 Wrap53 Psmg3 Alkbh7 Phrf1 Ptpn12 Prss37 Thap3 Med16 Usp30
Ocrl Epb41l2 Gramd1a Fgf11 Clec4a3 Chd3 2310011J03Rik Srr Or52k2 Slc60a1 Erc1 Specc1 Acaa2 Spsb3 Dcbld1 4933427D14Rik Bet1l G3bp2 Zfp94 Pros1 Serpinb9h Rpl3l Anxa10 Tbck C1rb
Tor2a Cacna2d3 Gata3 Cul2 Reps2 Rpain Wdr81 Vps13d Arl13a Rgs12 Sema3d Fscn1 Cdk11b Ocln Lpar5 Etv2 Plekhg5 Tmem100 Dync1li1 Serpinb9d Wdr89 Nf1 Tenm4 Frmd3 Thop1
Gbe1 Mtap Rttn Letm1 Fuz Clec4b1 Tmc2 Ablim2 Ccdc178 Thoc1 Larp4 Myzap Pafah1b1 Map1b En2 Immt Rsph10b Ets1 Tet1 Fhad1 Me3 Cth Fam217a Serpinb6b Psmf1
Herc4 Vwa3a Dnmt3c Sumf1 Dock10 Rbm39 Pak3 Or52r1b Rogdi Cip2a Camsap3 Prom1 Brd8dc Krtap1-5 Serpinb9 Or10am5 Postn Or10a4 Has3 Smox Anxa11 Defb18 Nmt2 Tnrc18 Tnrc6b
Smarca2 P2rx5 Chl1 Gpcpd1 Ulbp1 Clec4n Net1 Kdelr2 Rere Brwd1 Gcnt2 Bank1 Snx4 Myh14 Rfesd Cnn2 Lyar Ccdc77 Sfmbt1 Rapgef5 Selplg Neurl4 Ctbp2 Tmem88 Serpinb6d
Uggt2 Sun1 Baz2b Uts2 Fau Kcnd2 Prodh Lrrc8e Alpk1

Transcription factor: Sry (sex determining region of Chr Y)
